GOBP_REGULATION_OF_CELL_SUBSTRATE_ADHESION
Homo sapiens, MSigDB 2026.2.Hs, GO biological process

regulation of cell-substrate adhesion

Exact source: GO:0010810

Members (207):
RAC2, STK4, ECM2, UTRN, CD36, SPOCK3, HACD1, ACTN4, APOA1, DISC1, CD3E, NPNT, ARHGAP6, LDB1, FBLN2, SEMA3E, MELTF, TEK, CCDC80, DMTN, MIR29C, ARHGEF7, RCC2, ABL1, OSBPL3,
FZD7, PLEKHA2, ACER2, CIB1, FUT1, NPY, CRKL, APOD, RELL2, SFRP1, PTPRJ, NRP1, EMP2, ACTG1, SKAP1, THY1, NF2, CDH13, PLAU, MIR939, GREM1, HRG, FGG, HOXA7, CDK6,
MINK1, ACVRL1, VIT, RIN2, HPSE, ITGA5, GSK3B, CEACAM6, ADAM15, SRC, ROCK2, PLPP3, ANKRD28, NEXMIF, MIR192, C1QBP, MACF1, GCNT2, CSPG5, MMP14, SLK, RAC3, PEAK1, POSTN, DAB2,
SDC4, LEF1, CX3CL1, PTEN, TRIOBP, EMID1, JAK2, CCL25, IQSEC1, CALR, GFUS, FERMT2, EFNA5, MYOC, VAPA, CSF1, ATXN3, MDK, GPM6B, DUSP22, THBS1, JUP, CUL5, HAS2, RREB1,
S100A10, SERPINE1, KDR, TESK1, CAMSAP3, MAP4K4, WNT4, ITGB1BP1, OLFM4, CAPN2, TBCD, FLNA, GBP1, DOCK1, MYADM, AP1AR, VCL, EMILIN1, WASHC2C, CRK, CFL1, PRKCA, PKP2, CCR7, NOTCH1,
ROCK1, MMP12, DUSP3, HTN1, NF1, TLN1, CASS4, EDIL3, CCL21, PPM1F, UNC13D, MIR503, PIK3CB, COL16A1, ALOX15, SPRY4, PHLDB2, GDPD2, CCL28, EPHA3, FN1, DLC1, GSK3A, RASA1, PTK2B,
RRAS, PLET1, RAB40C, MIR92A1, CLASP2, PTPN1, FGA, COL26A1, TSC1, SPOCK2, PTPRA, SMAD3, PTPRO, CORO2B, DAPK3, RHOA, FAM107A, WNT1, CARMIL1, RHOD, BST1, ILK, SPOCK1, CORO1C, KANK1,
DMD, PTK2, AGR2, LIMCH1, DAG1, CDC42, FZD4, PLG, PDPN, FGB, PKHD1, CDKN2A, DOCK5, MIR183, P4HB, PDGFB, NEDD9, RAC1, JAG1, FBLN1, TACSTD2, CASK, RNF7, NDNF, CLASP1,
EFEMP2, VEGFA, ARL2, AJAP1, FERMT1, EPHA1, SLC9A1
